miotic pupil
Mus musculus, Mouse Genome Informatics, Mammalian Phenotype annotations of single-gene genotypes

decreased diameter of one or both pupils due to abnormal constriction of the muscles of the iris

Identifier: MP:0002003
Synonyms: abnormal pupil constriction; constricted pupils; miotic pupils; myotic pupils; pupillary constriction; pupillary miosis
Parent terms: is a small pupil

Genes whose perturbation gives this phenotype (2):
- Ntrk1 (neurotrophic tyrosine kinase, receptor, type 1): Ntrk1<tm1Bbd>/Ntrk1<tm1Bbd> PMID:8145823
- Rab18 (RAB18, member RAS oncogene family): Rab18<Gt(EUCE0233a03)Hmgu>/Rab18<Gt(EUCE0233a03)Hmgu> PMID:24764192
